Organism: Homo sapiens
Source: GTRD 20.06 (part 4 of 5)
Method: at least one ChIP-seq meta-cluster of the factor in the promoter, -1000 to +100 bp from the transcription start site

Bound genes, continued:
CLCN5 MARCHF3 ENSG00000227775 UPRT AKT1S1 PKP3 PPP4R3A AP005329.3 SULT1A1 LINC01902 BBS7 GCC1 ARNT RPS21 TERC RESF1 CIAO2A CENPO AP004609.3 SCAMP3 NGDN NBPF26 WDR83OS AGAP1-IT1 ZSCAN26
BCAS1 DHX8 ERC2 NOC2L STMP1 MRPL32 HSF2 LINC02093 RSPH1 IBA57 PBXIP1 HEATR1 IL11 ACSS2 SLC39A13 PARP16 SNX14 AP2M1 SUN2 P2RX6 RECQL ENSG00000283251 AC008738.5 ENSG00000276116 DDX60L
RRM2B LRRC36 CLEC9A POLR1E ZNF845 ENSG00000233780 LINC00652 TMEM69 CBX3P2 ARL1 DNAJB14 TRAPPC2 NAA35 IMMT TMEM35B KLHL25 FLT3LG WASHC4 MIF4GD-DT GEMIN5 SYN1 RCN1 GTF2IP4 ROBO2 IGLV1-51
RHBDF1 MRI1 UFM1 AC087623.2 HSPA5-DT ENSG00000228065 ENSG00000158169 ENSG00000254854 ENSG00000232098 ENSG00000226386 C19orf47 HNRNPA2B1 SURF2 ADGRL1 LGALS1 PNPLA2 RYR2 AC012615.5 ZNF433-AS1 EXOC1 ZNF37BP NPLOC4 G3BP2 S100A6 CDKN2C
RWDD2B NOMO2 PSMB10 RNPEP ENSG00000237352 NSMCE3 ENSG00000159239 CDON FAM218A EMC1 PRICKLE3 RUNDC3A PIK3R1 FAM89A ZNF16 ENSG00000275630 SOS2 AL139099.4 SEC23IP AP001266.2 SKIDA1 PRLR ENSG00000267322 CCDC117 RDH13
GON7 HIC2 ZBED6 GGCX SLC48A1 KIF9 ENSG00000273432 SDR42E1 ENSG00000130703 RNF144B SIRAL2 FAM86C2P SMIM10 RAB11FIP3 OSR1 CHMP6 CCDC186 TSLIG3B VMA22 DPP3 SLC16A5 IFT70A CYTH2 CHRNA7 PPM1N
OAZ3 DDX11-AS1 ATP5MK MGC12916 NLRP1 ENSG00000253395 SCAP CDCA3 ATF6-DT BAHD1 GPATCH2L ZNF79 KYAT3 NBEAL1 SAAL1 TMEM25 ENSG00000240875 HID1 SELL ZFP62 GOLPH3 SLC25A20 SLC9B1 URB1 SLC25A26
RDH10-AS1 ARHGEF10L CYTH4 SKA3 AL160313.1 ESD ENSG00000272057 MIR4638 AL020997.2 SMN2 LOC124903629 ULBP1 ZBTB11-AS1 CLN8 GUCD1 HPS4 INO80D TBC1D2B ENSG00000267188 ENSG00000137843 MOB3A PDF CNTNAP3C ZNF273 RBM28
ANAPC1 HOMER1 LOC124904890 ASL IMP3 TTK RAD51C ENSG00000105793 C12orf60 GSTZ1 SLC28A2-AS1 SPATA13 AQP4 RNF7 KLHL18 NR0B2 TSSK6 ENSG00000243995 TATDN2 PHB1 ZNF622 DHCR24 ENSG00000215158 EIF5A2 CENPH
DOLK ENSG00000273004 LINC01117 SLC25A36 FSIP2 RPL29 CENPS ZNF493 BRCA2 SULF2 AP000911.1 OGDH FAM229B PEX6 MTA2 AL132712.1 ATXN7L2 AKAP11 LOC105371083 EXTL3-AS1 ZNF710 CASP3 ENSG00000260148 CD24 ATP5F1E
ARL5B LINC02282 SAT1-DT SLC9A6 ARHGEF17-AS1 ENSG00000249898 RUFY2 PTPN1 TMEM14C LOC105377329 MTCH1 PACSIN2 GADL1 GALNT2 ENSG00000259235 PPP2R2D BCCIP LINC02525 PEX13 CD63 IFFO1 EOLA2-DT GBA1LP INSYN1 PRDM11
ZCWPW2 CCDC38 ENSG00000267395 CIRBP CUL4B AC083880.1 HNRNPH2 CAPN5 ENSG00000197582 TMEM179B SAMD4B VPS4B ENSG00000214759 WWOX ENOPH1 WDR17 HLF TPST2 SLC25A45 YAP1-DT ABL2 ENSG00000259826 LPIN3 SPC25 SLC25A25
STK32B CORO6 TARDBP CCZ1B ENSG00000266969 CFAP263 CEBPD ARL6 SDHAP2 AC068993.2 NSUN4 HYLS1 STRIP2 DNAH14 RAP1A ZNF646 GPLD1 ENSG00000258924 ENSG00000269019 GINM1 ENSG00000226856 ENSG00000226900 ZNF892 UNC13A LMNTD2
AL161756.1 ATP8B2 ENSG00000279584 LTAP1 ZNF30 SARAF RFX2 ATP6V1B1-AS1 CENPT LNPK INPP4A IMPDH1 PXT1 APPL1 FDPS EPCAM PDIK1L RN7SL3 MAPKAP1 MSANTD2-AS1 AC012506.2 PATL1 MYO18A BOD1L1 SERBP1
BMERB1 SHC4 GORAB-AS1 FAM222B SYT1 RPL3 ENSG00000224032 PDHX ENSG00000261459 ROM1 NASP ENSG00000176124 ZCCHC18 HMGXB3 TPP1 CDK11B ZNF805 RHOQ AC004233.3 PRC1 MAP1A HMBS CATSPER1 GNB1L TRIM11
CEP170 TREX2 RIF1 FRMD6-AS1 ENSG00000267036 AC127002.2 CFAP97 LOC105370103 MIR3188 EPHB4 CARD9 ABRAXAS2 SNORD43 ENSG00000267120 PACSIN1 EMC8 NTHL1 PPIH LINC01132 EIF1AY GIGYF2 LARP4B WDR86-AS1 ZNF702P BX323046.1
RNVU1-2A ENSG00000261002 MRNIP-DT RNASEH1 AP5M1 PSME2 ZDHHC12 SIRT1 FUS TMEM182 CERS5 LINC02210-CRHR1 ANO3 ANKRD36B PRKAG1 ENSG00000273179 SF3B4 ENSG00000276685 ZNF709 CDC50A SLC2A8 FAM47E-STBD1 ZNF326 JUP RNVU1-2
SLC60A2-DT TMEM74 PORCN PHLPP2 LACC1 ENSG00000253582 ENSG00000276087 OR4K15 SLBP INTS9 FUNDC2 CKAP2L LRRC23 ZNF625 CDRT15P3 SEC61B MAP2K4 ST3GAL3 PREB GPHRB FAM3A ENSG00000276805 COX4I1 ERCC3 LOC780529
RAB11FIP5 TRNAU1AP AC009955.3 SLC25A30 AC098850.2 NTAQ1 EXTL3 STAT6 ZNF491 ARL13B TGFB2 C9orf85 CHIC2 PPTC7 ACD MGAT1 WBP11 SUCLA2-AS1 METTL2A ABHD2 ZNF460-AS1 CREG1 ENSG00000242242 ZNF254 AC015912.3
JADE3 XRN1 SETD6 AP000936.1 SH3PXD2A ENSG00000279877 LOC124902769 SUSD2 DYNLT2B SCLT1 SCLY RPS11 RAB1B TIMM22 ENSG00000253618 STK35 KIAA0232 HECA RWDD2A SNX5 DNAJC14 DNAJC6 HCST HDHD2 LONP1
ADGRA3 LINC00574 ENSG00000269961 MST1 NFKB1 GSKIP PTTG1IP TBC1D8-AS1 OPN3 ENSG00000237854 CHD8 INPP5B GUSBP2 STAT3 ZNF446 METTL1 KDM2A KANTR ERC1 ARHGAP23 GK AC245014.1 RORA-AS1 RNF31 CTPS1
AL139424.1 MPG NKAPL ZBTB20-AS4 POLR3G ZC3H12A PCMTD2 IL7 AP001496.2 PKNOX2-DT AC245014.3 WDR4 LGI4 SNORD13 ENSG00000270024 FMR1-AS1 ENSG00000172974 MTMR4 EMBP1 USP6NL AC006511.4 C10orf88 SH3TC1 MLLT10 FBXO36
ITGB8 KNTC1 SYNGR2 NPPB TOR3A ATG3 ENSG00000169084 AC009133.4 CALB2 HTT-AS CENPL LCIIAR ENSG00000260927 ENSG00000254929 SMARCAD1 ENSG00000243225 ENSG00000238058 SAMD9 ZCCHC8 PELI2 RNF166 COPA NCAM1 KCNIP2-AS1 EYA1
DCBLD2 TRIM61 SUV39H2 DBR1 CETN3 PCDH9 SCOC FBLL1 PPP1R8 ENSG00000261595 MYCBP2-AS1 ENSG00000283023 CLN6 SLC2A4RG SIL1 MLKL HLCS KAZALD1-DT GCLM ENSG00000224897 SPTBN1 TMC7 IPO11 HDLBP CEP78
MBD3 TMX4 TADA2B SRRM3 SLC11A2 NSD2 AL121578.3 TBX21 BAIAP2 PYDC1 AC021549.1 ARHGEF9 CNDP2 SBF2 PRR5 ENSG00000244513 ENSG00000124224 LINC01671 LINC02709 ERBB2 NEPRO-AS1 ERN2 ATG14 TBC1D31 PHACTR4
NUDT7 FAM120AOS PSME4 EDA2R C10orf95-AS1 ANXA5 NOL7 NEK9 ENSG00000255663 CEP135 SNORD84 FIZ1 PLEKHF1 FBXO3 SLIRP-OT1 SENP2 TRIM13 TMEM11-DT CMBL AC022201.2 RSRC1 SNRPG UMPS CDC42 ENSG00000224358
BLTP2 MTX1 TTC7B TRIM17 HMCN1 MED23 KIAA0586 TTC23 EIF5 TRAPPC11 TM2D2 DDX23 CAPG MIEF2 AUP1 TRMT5 TMEM242 NDUFB5 SUCLA2 AP1M1 TTC36-AS1 OTUD3 HELLS ZNF598 UBQLN4
ENSG00000256028 ENSG00000272438 EOGT TMEM255B BLMH WIZ CST9 VPS54 SPAG16 ABCC9 PEX3 CASC2 AC005342.1 MAP3K10 ZWINT TIPRL ZNF225-AS1 YIPF2 VWA8 GFI1B ENSG00000271888 PAX2 APEH WTAPP1 NIT2
TMX2-CTNND1 MEIG1 ADAT2 YRDC RARS2 TP53TG5 EZH2 RADX SERHL2 ADGRG1 NAP1L1 RPL28 OSTC ENSG00000179277 ATF6 GEMIN8 ARRDC1 RNVU1-19 SS18 PHF13 COPB1 MTURN AC010504.1 SEPHS1P6 EDARADD
HSD17B12 SHTN1 MEN1 ZIM2 ENSG00000229970 ENSG00000273084 PBK INTS14 POMGNT2 AC051619.7 ZDHHC13 CCNL2 ABCA3 JMY ITM2C LRRC9 TRAF5 ENSG00000256407 NUP62CL ZNF81 THYN1 TRMT13 SACS LRRC56 ZNF358
TMEM200A CHD9NB CATSPERD ROGDI STK11 AC074044.1 CWC25 ENSG00000283143 ZNF382 KRTCAP2 ENSG00000256950 FANCE LNCOC1 CEP57 HIST1H3C AP002761.4 HOOK2 THRAP3 RCHY1 ADGRA2 AC009950.1 ADGRG3 SHC2 NBEAL2 HIF1A
DTX3L PBX1 HDAC8 AC005614.1 HSF1 ZNF2 ANAPC13 WDR46 AC025283.2 FAM86HP RPS2P46 PSENEN ENSG00000260281 FAM227B AL033528.2 DTL C1orf116 PCGF5 CABP1-DT SELENOK ZNF772 OMA1 LINC01572 FOXJ2 LINC01551
MAN2C1 GGA1 ETAA1 SMIM12 ENSG00000203497 ABTB3 PSMC5 CCNB1 WDHD1 PDHB MEX3D C17orf75 ENSG00000227398 AC006449.6 ENSG00000230091 CEACAM21 SMARCA4 CD300C G0S2 MPIG6B ENSG00000267676 SSBP3 ZNF7 CCDC73 ENSG00000230438
ENSG00000111850 ZNF69 LIN7C MNT IL6ST-DT MAN2B2 CDK19 ENSG00000226239 EMP2 EBPL ANKRD31 PCIF1 ENSG00000234262 HASPIN UTP14A AJAP1 BHLHE40 C14orf119 RAI1 ZNF319 NSMCE2 NIF3L1 ZSCAN32 ENSG00000256073 ZFP14
RPL7A FHIT DUSP19 TP53RK PRKCZ-DT SEMA3C LRRFIP2 ARPC5L DDHD1 RRBP1 ENSG00000279073 NDUFB7 RPL35 FAM151B RGS2 NIFK-AS1 CDYL PLEKHG5 ENSG00000269859 ETFRF1 ARFGEF3 CKAP2 ERI2 CHPF2 POLR3H
EIF1 ENSG00000234535 PTPMT1 BAG2 GDF15 SMCO4 AGO2 COMMD3-BMI1 NHLRC3 FAM111B MAGEB1 POU2AF3 USP34-DT CHMP4C EXOC3 ZFYVE9 PHF6 NMRAL1 ENSG00000261832 FAM117B NDUFA6 PICK1 ENSG00000250222 ENSG00000226242 ARL2BP
KIAA1217 PPP3CB-AS1 ENSG00000279692 ALYREF SNORD42B AGBL4-AS1 CST3 ZNF684 HSPA1A SNX21 SLC1A4 ENSG00000225806 CENPP AC013565.3 ERAL1 RIOX2 ENSG00000228485 SLCO2A1 ZNF92 ZFPM2 P3H4 NQO1-DT ENSG00000272192 SORBS3 PSMD2
SUOX RRP36 RFC3 CPNE8 MTFP1 PHKG2 EXOSC1 SMIM30 MIR759 ATXN7L3B CHRNB2 CROCCP2 CLDN12 C17orf67 EIF2A PSMG3-AS1 ZNF799 RRM1 GAA AGTR1 ARHGEF19 NOL3 ENHO DDX59 BLZF1
IPO7 OGT HARS2 ZNF271P SYMPK PRCP ATF7IP2 RIPK1 MANBA ZNF410 ZSCAN16-AS1 AC009126.1 ENSG00000232202 CGB7 PROM1 CCDC24 BATF3 LOC101927344 ENSG00000214772 TLDC2 LINC00327 AP3S2 MIR4665 ADORA2B RPP38
C9orf163 AC022613.2 PTGES3L-AARSD1 CWF19L1 ACAD11 RCAN1 TMEM198 MIR3189 COBLL1 ATP8B1-AS1 FAM228B ARL6IP5 ENSG00000246095 GNS AC069185.1 CSRNP2 SKP2 ZNF276 INPP5A ENSG00000229498 ENSG00000271576 ARL14EP CSGALNACT2 AC090844.2 GPI
RFFL PDGFB H2AC17 ANP32A DAPK3 NDUFA6-DT SNRK ENSG00000125514 PFKL COMMD8 CALCRL SNRPD3 FLYWCH2 ENSG00000228695 RNF5 LATS2 JAK1 RAB10 FSAF1 ZNF395 ALG6 USP43 CMPK2 CDIP1 GGA2
BRD8 TPST1 SFT2D3 SENP3 ATP8B4 LINC01547 EEA1 TMEM143 SPECC1-DT TUBG2 AC009093.2 SLC35A3 LOC105370764 LIG3 MRPS17 AL449266.1 NDST1 NUTM1 HPCAL1 EDC4 NHP2 TMA7 HMX3 SEMA4G ENSG00000261431
ZDHHC5 GTF2F2 TMEM121B AL359711.2 CACNB3 YAP1 HNRNPA1 NDST2 TRO APOL2 TROAP AC010654.1 UBE2T LINC00886 NOD1 TCP11 ENSG00000245322 HROB ZNF487 FAT3 PSMA4 ARAF FBXO8 NHS CLCN3
HEXB PHF1 PEX7 CNOT7 C17orf114 PCBD1 CDKN2B KIF18A ST13 ENSG00000268133 CWC22 CCDC61 NSG2 QPRT STX8 C2orf92 ZNF142 HADH PDGFA LINC01140 ENSG00000257155 EVI5 ZC4H2 IGSF9 CCT6B
USB1 NUDC BTBD1 CHURC1 TRAPPC12 ATP5MJ PLEKHA8 NKILA SNHG19 KIF11 SNAI2 TBC1D23 PMEL FOCAD-AS1 ELK4 PGS1 MIR3154 ENSG00000261220 RRAGA LOC100130612 MALRD1 PACC1 ATXN7L3 MON2 ACO1
LYRM7 RYK AC078909.1 ACTR2 ENSG00000229672 C18orf54 RUFY3 RADIL AC244453.2 DNAAF10 B4GALT3 SH2B2 BCRP7 ALG10B LRRC59 MMAB RPS8 USP27X VWA7 RABGGTB HEATR5A IKBIP NBN EHMT1 PLOD1
ENSG00000256632 OXSM TLE3 RNU7-60P MSH6 CATSPERG MFAP1 C19orf67 CENPA CMKLR1 RN7SKP210 LINC01128 WHR1 SLC41A2 ENSG00000239443 SOCS5 RIPK2 SAMD15 CCDC74B CXXC5-AS1 TBR1 AL118558.3 FAM241A LOC283683 SGK3
DUSP3 DDR1 ENSG00000246263 LINC00494 PNRC2 TRIM28 AP4B1 ANKRD17 PLCXD3 SCAMP5 ENSG00000267022 CCDC142 AP003419.2 AL354892.1 Metazoa_SRP PCDH10-DT MSH3 COG8 CCDC97 CCDC3 AC098614.1 MAFG CCHCR1 RNU1-1 CSRP1-AS1
LIMD1 SRSF5 NAT1 NAA50 SCARNA13 OASL2P FAM86JP SMC6 PPP4R3B NRF1 SAP30 LMO7-AS1 MOSPD2 TSGA10 AC116036.2 TMEM18-DT MIR7153 PARG SZRD1 ZNF600 TNFRSF19 GPR173 PEX14 ITGB1 SAPCD2
ZNF624 NLGN2 ENSG00000235586 SFXN4 ZNF165 TECPR1 TMEM259 ENSG00000274874 SLC25A4 CHKB UNC5B HRK PLK1 TMEM186 AC121761.2 LDOC1 SDHAP3 AC103724.3 LOC101929698 PIP4P2 SERPINB9 DNER ENSG00000269139 CCT5 CCT6P3
SUPT16H ZNF561-AS1 H2BC15 NFXL1 ENSG00000270316 METTL27 RUFY1 LRCH4 CHST14 ELK1 IQCH LOC124901449 AC123768.2 ANKRD28 ENSG00000261884 SFXN2 RPS6KL1 PALLD AC018761.2 ENSG00000260338 WDR48 FAM178B TRGV7 WDR62 TMEM248
ZNF790-AS1 AL513211.1 DTX4 LOC124904642 MIR4536-1 ATG2A ZNF98 POLR2C COX7C CAPZB BAZ1B ACSS3 MROH8 ENSG00000227110 TEC ENSG00000233673 INO80B RAB5B LZTR1 RGS16 MIR6790 LRP5 ME2 GTF3C3 ENSG00000233058
TTLL5 SPAG4 ENSG00000227236 AC010333.3 RTN4 KAT2B TNFSF12-TNFSF13 PIGW RELL1 SMPDL3A B3GAT3 SEL1L2 PCDHGA1 ENSG00000259053 RING1 BORCS5 MLYCD TMEM214 LRP6 ENSG00000237004 ZNFX1 STARD3 FBRSL1 DTX2 NDUFS2
TSC1 AVL9 ENSG00000215105 TXNL1 RASAL2-AS1 GUF1 TRIM60 ENSG00000253553 WNT7A VPS13D HACD1 SLIRP KLHL26 TKFC SNORD33 COQ8B LOC124901619 DDHD1-DT APH1A LINC01569 DIAPH3 CYB561 ENSG00000233098 ZNF783 RSBN1
COMMD4 ZNF761 RBM17 ZSWIM1 GNG7 FGF18 CHKB-DT NCSTN AC022146.2 CRB3 MRPS23 CBX8 TAF10 DIP2A ALDH3A1 ZNF552 PSMA5 TNFAIP1 HEY2-AS1 DLGAP1 ZNHIT6 LINC01234 ENSG00000272523 ATG5 ATR
POMT1 HEXA-AS1 TSNAX-DT ARHGAP33 NR2F2 C1orf122 TRAPPC6B IFT70B MED20 NUP98 GNL3L SORD2P ENSG00000255236 SMS JADE2 STK33 PDXK ZNF689 ENSG00000270435 PLIN2 HYPK AC010997.5 SMYD4 PSTK GFY
ENSG00000272916 COX6A1 EGLN2 RPSAP31 CDH24 MSL3 PRKCQ-AS1 VIRMA-DT IFITM1 UQCR11 GAS5 PTPRG ELFN1-AS1 APTX OTX1 SART3 CD59 FAM193B PDP2 NUP37 ENSG00000217801 GHR SGSM3 ACTR3 PLPP5
ENSG00000257921 CFAP96 PHYKPL LOC101927609 MYL6B RNF38 SLC68A1 AC091271.1 PANK1-AS1 SRP14 JOSD2 SLC30A6-DT RPL22L1 RCC1 SF3B5 SDC1 SLC67A1 IRF2 TMLHE RASGRP1 ABHD12 AL442128.2 PROS1 GOLGA1 TMEM234
CCDC134 CDH2 PFDN6 ADGRF3 PABPC1 BMP2K ENSG00000214347 PMPCA POC1A BSN-DT ITFG2-AS1 FTO GPATCH2 WDR83 HIST1H3B UFD1 FAM110A MAP4K1-AS1 HOMEZ ENSG00000272086 MIR5708 SNCAIP ADGRL3 GMPR2 RPL10
KBTBD6 SAP30BP LDHA RRAGC-DT PKP4 SEPTIN11 ARL6IP6 LINC01978 TCEA2 SKIC3 ENSG00000223635 ANKRD17-DT ADISSP CCDC192 HIF1AN NDUFB2-AS1 SFN ENSG00000235214 SYNGAP1 ENSG00000255968 CXXC1 SYS1 ENSG00000272969 LOC105374308 TES
CDK18 CFDP1 TGDS CMPK1 ENSG00000215447 TUBG1 BIRC2 LSM6 ZNF558 ADRM1 BIN3 MYBBP1A TLNRD1 BMPER FAM21EP MNAT1 RHOBTB3 RAE1 DEPDC5 PDHA1 NPFFR2 BSDC1 ICA1L DARS2 INPPL1
SPTY2D1 KAT14 EBAG9 KAZALD1 DSTYK TMEM37 PHETA1 ENSG00000280607 BANP DLC1 ENSG00000225760 SERPINB6 LYPLAL1-DT DPH5 FBXO32 MAPK8IP2 PRSS27 TSNARE1 KATNIP SERP1 UBXN6 ZNF433 ADAP1 CDT1 FGA
ASPHD1 MKLN1 H3-3A LITATS1 BCL3 PPP4R1 KIFAP3 SDF4 FUZ ENSG00000259080 SPINT1-AS1 SLC2A6 TTC9C PLEKHH1 ENSG00000277830 AC009093.6 NPAS2 AL583722.2 GMFB DNAJC2 PGBD5 VPS33A HIVEP2 C16orf86 ADPRH
MAP2K2 PLEKHM3 EPB41L3 NIPA1 PKD1P4 ANKLE2 MIRLET7IHG NUDT15 CBLN3 STAT1 NAA38 ZNF296 MRPL44 TRAPPC2B SCAI MEF2C-AS2 FAM13B MT1G PXMP2 AC005746.2 SETDB2 SP100 ADCK1 GRB2 ARHGAP19-SLIT1
DDX19B AL596094.1 ERCC6 C11orf98 ENSG00000223473 BICRAL MSANTD3 PSMC6 ARPC5 ENSA SLC22A3 CLOCK WASF1 ZNF862 AC103808.3 TMTC1 ATP5MC3 FCHO1 ARFGEF1-DT ABHD18 VSTM5 SELENOW RNF19B TAF1A-AS1 PCDHB9
TIMM50 COTL1 NOP10 LINC02028 MIX23 SP2 ZBTB5 ENSG00000283224 FOXJ3 FBXL14 POLN STARD7 PRSS12 ENSG00000231240 IKBKG MAMSTR NANS AATF NUTF2 MIR2113HG ENSG00000272752 IGSF8 TANC1 AKIRIN2 KDM7A-DT
KLF16 ENSG00000255966 GRK4 NME9 SUCLG2 CSNK1G2 ZNF814 ENSG00000279913 TMEM45B FOXA2 MAPK1IP1L HSD52 ENSG00000269533 ENSG00000252139 RAPGEF6 MME BRME1 AQP6 C19orf48P AC006483.2 AL138885.2 CDIPTOSP GINS2 ENSG00000179899 MRPL40
KMT2A GRINA TLE6 LAMB1 EHD1 AHCYL2 ENSG00000234571 SPINDOC TAF3 LOC102724220 ENSG00000264300 SULF1 ENSG00000258653 EXO5 TIMELESS ANKRD54 CDK5R1 PPT2 KCNH3 LINC01291 PBX2 EIF1AX MIR3663 FIG4 ENSG00000259164
GDF11 LAMA5 STK17A SCAND3-AS1 C1QL4 TBC1D10B SMC1A RUFY4 ENSG00000283108 ATRN PRKACA TEDC1 EEF1AKMT1 AL355870.1 DZIP1 RPS10 ENSG00000141979 ANKRD20A11P ANKRD55-AS1 DCTN1 TMEM101 ENSG00000186184 PRKAB2 VAMP2 ENSG00000227036
WDR33 GNA11 RTKN2 RPLP1 IPMK TRAPPC13 THAP11 PTAR1 DPEP2 TBXAS1 AC090912.1 ENSG00000280132 CCL20 MRPL58 GTSE1-DT SRP14-DT ZSWIM8 RSBN1L HCCS OST4 KIAA0513 HDAC4-AS1 COPB2-DT ZNF787 CDH23
SNORA14B PARP11 SPOUT1 MYEOV PALB2 MIR6781 RSRC2 PPP5D1P SLC27A4 ENSG00000283549 C11orf68 PNKD ENSG00000270876 AL512604.3 APOC2 ENSG00000180015 HS6ST3 DNAJC27-AS1 SQSTM1 NEU3 KRT80 FAM220A C12orf75 ENSG00000267314 CBLL1-AS1
ZNF780A ATF6B STK38 HLA-F-AS1 RILPL1 PLEKHA3 VRK3 MIR4522 BTG2-DT MAPKAPK2 POLR2J2-UPK3BL1 ZNF136 AP003068.1 ARPIN CAMKMT ZNF223 TGFBRAP1 MRPS14 STX17 ADSS2 ENSG00000225640 ZNF839 C7orf25 TIFA FST
DNPEP-AS1 ETV5 ASPHD2 MDM4 QARS1 ZNF879 ENSG00000266933 PARP14 BPNT2 ATXN7 ENSG00000267422 FAM234A PECR DCTN5 RPS13 FAM110C EDA MPC2 TBCB ZNF20 FBXO42 ENSG00000225511 ENSG00000176222 TTC8 MRPL14
ENSG00000272277 AC003965.2 MBOAT1 CCDC88A TADA1 AC128709.3 RASSF8-AS1 TRIM47 SUMF2 DHX37 CCDC9 LOC105372430 ZNF232-AS1 ENSG00000261071 THSD4 NECTIN3 ISY1-RAB43 NMB AC005332.1 AC068831.6 SH3BP2 ENSG00000159216 ENSG00000237276 ABCA5 NPHP3
ENSG00000276386 ACIN1 ZNF670-ZNF695 ST3GAL5 Z93930.2 ADD3-AS1 ENSG00000249673 VPS13B-DT ENSG00000235058 ENSG00000241622 FRG1BP DHX29 AC005540.1 BAK1 MELK IL6R DNAJC1 SPATA2 FBXL9P PMS2CL ARMC8 GYG2 NOXO1 TEAD1 SELENOO
ATP13A2 AGAP1 DCAF12 PTK2B GPR162 UBE2L3 RAB6A ANKRD11 TMEM138 PARP3 MAP4K3 NBAS ATP6AP1-DT ELOVL3 DCAKD ZNF774 ABCB9 TSPAN6 LINC01609 ZNF12 ZFP82 SLC44A1 NEMP2-DT LTBP1 RAD54B
OSCP1 MPDU1 ENSG00000244627 PDE2A-AS1 KIAA2013 DDX49 ZNF664 KNSTRN LINC02125 LINC01979 DNAJC17 ADAT3 ENSG00000268643 C22orf46P MICOS13 ENTPD1-AS1 ZNF384 DDB1 RFTN1 AL158835.2 RPL8 LOC100133225 PDGFRB FAM20A PAK4
ECE2 PLD1 RBM25 MIR4519 AP001178.1 C22orf23 HIRIP3 LIPT1 CASC3 BDKRB2 GASK1B-AS1 SUSD1 GJC1 TRMT61A CDC42SE1 ETF1 AC004156.1 CNOT1 ENSG00000168852 LINC02249 ZNF484 MIR1915HG SH3GLB1 ANKRD23 PHLPP1
ZSCAN2 AC011498.1 SYNGR3 ABCC5 Z99916.1 PPP1R26-AS1 RPS3 RALGPS1 ZNF540 Z98752.4 CTBS SIGLEC12 SLCO4A1 LOC100505985 LPCAT1 GINS4 ENSG00000280440 ANKRD18B PTCD1 SIPA1L3 ANKHD1-DT HPCAL4 TMEM33 ENSG00000004866 ENSG00000254699
GSK3B FMO5 SFT2D2 ENSG00000225979 ATP13A1 SNAP47 ZNF621 POGK MAST3 DTYMK WDR20 ZSCAN16 RRAGC KAT2A SIMC1 FDXACB1 LRP4-AS1 MGME1 PRPF6 TMEM127 FKTN UBE2Q1 SV2A UVSSA EIF3L
MAFF PLOD3 COL1A1 ABHD14B PRH1 PRPS1L1 AC004771.3 ARV1 MATR3 BORCS8 BRWD1 SF3A3 SNAI3-AS1 UBA52 GOPC VAMP7 RPH3A METTL4 CDC6 H4C2 PRORP AC025287.2 LYSMD2 RHEBL1 FLNC-AS1
CWC27 KCNH2 SLC25A43 ENSG00000272162 ZEB2-AS1 COG2 ZC2HC1A TIMM23B TIA1 PPP1R3D TMEM268 AC003101.2 NISCH GLMN E2F2 AC016738.1 BCS1L ENSG00000223768 ZNF808 ENSG00000206828 KCTD21-AS1 EME1 RBM12B-DT CFL2 DRG1
CDC42SE2 CNIH1 UBAP2L MIR3196 AC145285.6 PDE4C MIR4500HG LOC105370061 AC022007.1 SUPT3H MTMR9 POU6F1 ZFY ENSG00000270177 DMGDH THAP9-AS1 CYP2E1 ZNF496 CSMD3 FDFT1 SETBP1-DT GSDME ENSG00000264970 CREM NIPSNAP1
COMMD3 ASXL2 RNF10 SRRD TACC2 CPEB3 EFEMP2 AC025165.5 TTC4 MRPL48 SNX6 ATOSA PHF23 RPL23AP21 NAMPT-AS1 SNORD48 AC023347.1 ENSG00000230258 TMX2 AC099811.5 PCNX4-DT ARHGAP29-AS1 ENSG00000267740 RAD51AP2 LSM14B
METTL5 DUSP16 TMEM39A TRPT1 SNX18 ACAP3 PRR4 LINC02965 NET1 GABPA ZC3H10 LY6S-AS1 ENSG00000272617 IRF2-DT CSTF2 CT47C1 HSPH1 ENSG00000196605 AP2S1 SMARCC1 KCNQ2 GID8 NR5A1 C19orf25 ERLIN2
ENSG00000279306 STAG2 SMIM7 SNRNP25 LINC01504 VAMP3 SCARNA17 SYS1-DBNDD2 RASSF4 MSANTD2 ENSG00000257488 ANAPC16 ZNF890P ENSG00000250644 FMNL3 CACNG2 DST ENSG00000271853 JAGN1 GGCTP1 AC008753.2 MBD5 PEX1 RETSAT WDR19
PFKFB4 EXOG RXRB CMTM6 ARL8A AC022154.1 PSMG2 C2orf69 C16orf89 ZNF451 GCC2 LBX2-AS1 RAPGEFL1 ACSL3 GPNMB SMPD1 RRAGB OAZ1 ACKR2 FZD4-DT ENSG00000271002 SMC3 HMX2 BATF2 PTGR3
SOCS2-AS1 IGKV6D-41 ENSG00000258568 CLNS1A BTD TTLL7 FCHSD1 C14orf132 UBE2L5 CYSRT1 ADA FAM3C TMC6 ATP13A3 PAG1 DOCK7 FBXO6 ZNF727 BPNT1 CTNNBIP1 ZDHHC8 DNAJC24 PHF5A PLCG1-AS1 AP001267.1
DDX54 DNAJC30 ENSG00000226803 NUDT9 MPV17 MISO1 KMT2D LINC01162 CDC34 AMZ2P1 PURG HMGCLL1 ATP6V1C1 LINC01278 PGGT1B CAPN14 TYMS CDC20 SNORD35B BRI3 ALKBH1 ENSG00000249572 LINC01322 NAPA BBX
SLC25A10 EIF1B ZFTRAF1 ZNF444 ENSG00000144785 BRMS1L NAT9 ENSG00000273596 ZNF367 VWA1 ENSG00000267858 FOS CHMP4B NEDD4L PIWIL2 ENSG00000279988 ZBTB1 NARS2 TENT5B DCAF6 WIPF2 CD58 DHRS13 AC114271.1 ENSG00000176912
AC005920.1 CDH13-AS2 HTATSF1 CYP2R1 HEMK1 ENSG00000260213 RNASET2 TEX12 SMIM20 FBXL19-AS1 FAS GLTC1 GLS ENSG00000262304 DIS3 NPY6R METTL6 LOC124900372 AL139288.1 STX7 ACOX1 ARHGAP45 PCYT2 RABAC1 CPSF1
MECR GAS2 ARGLU1 ERO1B N4BP3 AP001412.1 RFXANK ENSG00000228201 ZNHIT2 WDR59 TMEM219 ACTL8 PIGB COMMD7 ENSG00000267144 FYCO1 ENSG00000268903 MIGA1 ENSG00000255052 SLX4IP MRNIP RAB22A RPS27A ARHGAP44 LAMTOR5
ENSG00000240063 ALDH7A1 NEU4 ENSG00000266036 RASSF3 PHF14 ENSG00000238123 ENSG00000267280 RPL23AP79 ENSG00000268510 ENSG00000256825 AC114401.1 CCT4 SMG1P3 PRKN DCUN1D3 SEMA6B ARMC6 RLIG1 SMAGP TBC1D20 AC012368.1 NFKBIL1 AGBL4 USP3
SNHG21 C6orf47 ZNF597 ZNF354B ZNF610 C5orf34 AL109976.1 TRIM24 FASTKD3 BBS1 ENSG00000228007 MIR6068 CLPTM1 CSAD AC008443.4 ZNF146 RNU2-39P ACVRL1 BFSP1 MAT1A CTBP1 ANKS3 PDE3B ENSG00000268061 PARVB
RNU7-27P RBL1 TAOK3 CDK5RAP1 MYL12-AS1 WAC TJP1 FAAP100 PSD4 OPRL1 FUOM E2F6 FKBP1B SH2B1 KDM3B FBXO17 ARMC9 TONSL PCBP4 ENSG00000120341 NDUFV2-AS1 ENSG00000259215 ZNF426 ERICH1 NEK3
SAP30L-AS1 LRP10 CARHSP1-DT TRBV7-4 PDCD2L TMEM225B EREG PFDN5 CPT2 MACF1 ENSG00000283619 CENPQ RAB2B HEATR5A-DT ZNF655 ATG12 C1orf159 MT1X SEMA3B TMEM267 ICAM2 ENSG00000280129 LIX1L ADCY7 TSNAXIP1
GRB14 RPL13A MRTFA ZFYVE27 MCOLN1 PROX1 NUCB2 RAB4A RGS10 LINC02372 CALML4 C15orf61 PAQR8 ZNF579 RNF181 COLCA1 MRPL53 ZC3H15 MRM3 E2F7 AC026202.3 GLA CTB-30L5.1 RHOD DSEL-AS1
ZNF263 PROX1-AS1 CNN2 TMEM106A NCOA1 KCNK3 CFAP410 AC009570.1 NRG1 CPOX BLACE AXL STK40 CEP152 FALEC ENSG00000280046 SETD9 ENSG00000237438 TCF7 KLHDC7A ENSG00000274547 TMEM160 DENND6A ENSG00000280530 ENSG00000265342
CASD1 AC034102.3 P3H2-AS1 C11orf91 KAT7 TMEM212 MSL2 ENSG00000277460 AF111167.1 SEC24D ZDHHC8BP BRAP CARMIL2 NEAT1 CZIB SYT5 JMJD6 ENSG00000260803 KRABD5 PRKAB1-AS1 RBM47 NUP155 GLYATL1-AS1 LIN9 HEBP2
SETD1A ITGAV CEP55 SEZ6L2 YTHDF2 RSPH3 ARHGAP31 PLEKHM1 RABGEF1 SLC2A9-AS1 PLGRKT ENSG00000260874 CERCAM TERT DOCK9 SLC27A5 PDPR2P PACRG-AS1 RPL26L1 ADAMTS7P4 EXT1 MBNL3 PRCC PPFIBP2 XPO7
CRYZ CDPF1 ENSG00000268723 STAC NUDT3 PLCXD2 WDR89 TSPAN7 IQCH-AS1 UCP1 SELENOS ZNF362 ITPRID2 TSPAN19 RPL6 SUPT7L ZFAT RHOU AC138466.1 SETD1B ZNF304 CDC73 SIRT3 WAS ENSG00000236269
MISFA RNVU1-14 TSPAN14 P4HB SEC61G GOLGA4 GLT8D2 PRPF8 KIDINS220 SLC66A3 SLC5A4-AS1 MLLT6 TRAV9-2 ZC3H3 QPCTL TMEM91 ZBTB21 ENSG00000279827 SERTAD3 AC134349.1 EBLN3P BCKDHA MIPEPP3 NDUFAF4 DRD2
ENSG00000240429 KCTD16 RAD51D ZNF620 PLCXD1 ASNS COQ5 ENSG00000283196 ARFGAP2 MTERF1 ZNF396 AP001267.2 RAB3IP PMS2P7 ENSG00000248334 LRRC25 CENPE ZNF730 GPC1 SEPTIN8 GALK1 STEAP1 COA4 UCP2 SARNP
VOPP1 BOD1 ADPGK NAALAD2 NOB1 ADAM22 IFT74-AS1 ENSG00000231584 VPS39 ENSG00000167807 NYAP1 ENSG00000229143 TMTC2 ENSG00000231154 ERGIC3 SPRTN ENSG00000256500 BCL2L1 RPS15A VWA8-AS1 LUC7L H2AC11 CXADR HOXB5 MFHAS1
LOC101927993 MPHOSPH10 BABAM1 CAMTA2 AC134312.6 ELN-AS1 CCNE1 ADAM15 MIR3180-4 UVRAG TRAPPC2L APLP2 TYW1B CCP110 SIKE1 ATP5ME CERS4 ENSG00000249967 COL27A1 ZNF214 AL359878.1 GATAD1 CDK9 OTUD6B-AS1 MAP4K2
ENSG00000224277 MAGEH1 AC079610.1 DNLZ GLCE CMC1 PAIP1 PTH2 TFDP2 ENSG00000203441 INTS6L INO80E LINC01409 NDUFA10 NLRX1 ZFC3H1 SLC17A5 NLE1 NPPA-AS1 ARHGAP27 TMIGD2 MCM5 TINCR ZNF534 ZUP1
ARRDC3-AS1 HS1BP3 TAF12 SLC12A4 NR1H2 CCDC83 ATP11B PSMA3 MPLKIP EXOSC6 CNBD2 AC051619.8 FXYD2 ERAP1 C1orf210 DNAJB5 PCSK4 CRTC2 ADCY3 ABHD17B SLC30A5 THOC3 SUGT1-DT TBC1D30 SCAND3
FAM20B RAB3GAP2 TMEM18 WDR24 UBE2N LYNX1 STX6 WASHC2C AC004803.1 PLEKHM1P1 PCBP1-AS1 CCDC82 ENSG00000260274 LRRC46 BLVRA ZNF226 ITGAL PPP6R2 PPP1R13L LAD1 RC3H1-DT MAP3K3 IFT80 ATP6V1G2 HABP2
HAGHL NCEH1 SCD CLDN6 ABCA11P KDSR KMT5B RHPN1-AS1 ATAD1 AC068987.2 AC025187.1 PAPOLA LINC01260 YIPF4 FBN1-DT IGFBP3 HTR5A ZNF345 HSPB1 AL138762.1 SCN2A NCK1-DT DDX39B-AS1 TPGS1 EIF4G1
ENSG00000259316 EPC1-AS1 CT45A10 GLTP MCC DCDC1 MIR17HG NDFIP2 GOSR2 WBP2 ZCCHC4 SLC25A27 SMAD6 CDIN1 IL36RN ENSG00000230834 SLC30A6 HERPUD1 CPED1 TNFRSF11B RNVU1-27 HMGN4 TACO1 MIF4GD ENSG00000257839
NFE2L1 NT5DC4 ABCC8 AC080188.1 AL354811.1 ENSG00000260742 CSK TPSG1 STRN ENSG00000260420 EMC2 NMD3 ING1 LRP3 MAPK7 PDE6D GTF2H2C MRPL28 MOGAT1 LTN1 CHD1 AL132857.1 DPYSL2 FN1 FAU
SYNPO2 PATZ1 AL157904.1 ISG20L2 UBA6-DT ISCU ENSG00000254601 POMZP3 CENPK PROSER1 NXPH3 RPL41 ZFAND5 AC012456.2 TXN CEMIP ENSG00000273189 PFN4 ZNF260 ZSCAN30 DCLRE1B ABI1 MED29 ZNF829 KLC2
HBP1 SIX2 DCUN1D2 KRTAP5-5 PHF21A GIN1 AL008718.2 ENSG00000275646 ZNF34 ENSG00000176882 PXK LINC02275 STRAP PGP ERI3 AC120024.1 ENSG00000255254 AC012313.9 FUT8 SCP2 DGKK TRIM39 AC090826.2 HERC3 HPS6
ENSG00000270604 MBD3L1 ARHGAP17 HDAC6 GPR137 NPHP1 MICAL1 UNKL GAS2L3 UQCRFS1-DT MAP3K5 KCTD11 TENT4A CHCHD5 SPAG9 ENSG00000264116 STX16 ZNF575 SNAPC4 NUFIP1 MYCN LMTK1 POLR3GL LAS1L KHNYN
EEIG1 GTF2A1-AS1 FAM120B AC011466.1 AC008735.2 HOOK3 CHTF18 IMPACT MRTO4 SLC9A7 ANXA11 AC104640.1 PBX3 MAST1 FBXO2 CD68 PPP2R2A SAMD11 ASF1B AP000347.2 H6PD CRKL CHSY1 PPP1R9B ZNF274
PPP1R21 ANAPC7 RBM4 LOC124903031 SARS1 RPL26P35 LCLAT1 ARID4A EDN1 MORC4 SVIP LRRC71 LENG8-AS1 CDKN2D NUDT12 ENSG00000271180 CEP19 HIPK1 GNAZ RPL7L1 U2AF2 AHSA2P DHRS12 MPI ENSG00000228709

Factor: GABPB1 (GA binding protein transcription factor subunit beta 1)
